Relations of Homo sapiens PDCD2 in MSigDB transcription factor motif sets, through Pathway Commons

PDCD2 has its expression controlled by FOXO4.